Organism: Mus musculus
Source: Alliance of Genome Resources disease annotations
Evidence codes: IEA electronic annotation

Associated genes (1):
- Nppa (natriuretic peptide type A): implicated via orthology, IEA based on NPPA (Hsa)

Disease: atrial standstill 2
A heart conduction disease that is characterized by a transient or permanent absence of electrical and mechanical atrial activity and has material basis in homozygous mutation in the NPPA gene on chromosome 1p36.
Identifier: DOID:0080663
Synonyms: ATRST2
Parent terms: is a autosomal recessive disease; is a heart conduction disease; is a Atrial Dilation and Standstill
